# PIK3C2G (phosphatidylinositol-4-phosphate 3-kinase catalytic subunit type 2 gamma)

Organism: Homo sapiens
Source: KEA3, STRING library
Content: functional partners from STRING

Associated proteins (1463):
A1BG-AS1, ABCC11, ABCC9, ABL1, ABL2, ACTA1, ACTA2, ACTB, ACTBL2, ACTC1, ACTG1, ACTG2, ACTL10, ACTL6A, ACTL6B, ACTL7A, ACTL7B, ACTL8, ACTL9, ACTR10, ACTR1A, ACTR1B, ACTR2, ACTR3, ACTR3B,
ACTR3C, ACTR8, ACTRT1, ACTRT2, ACTRT3, ADCY1, ADCY2, ADCY3, ADCY4, ADCY5, ADCY6, ADCY7, ADCY8, ADCY9, ADORA2A, AGAP1, AIF1, AIF1L, AIRE, AK6, AKT1, AKT1S1, AKT2, AKT3, ALDH5A1,
ALK, ALPG, ALPI, ALPP, AMHR2, AMZ1, ANK1, ANK2, ANK3, ANKAR, ANKDD1A, ANKDD1B, ANKEF1, ANKFY1, ANKK1, ANKLE1, ANKRD44, ANKRD53, ANKRD6, ANKRD60, ANKRD61, ANKRD65, ANKS6, ANXA3, AP1B1,
AP1M1, AP1M2, AP2B1, APAF1, AQP7, ARAF, ARF1, ARF3, ARF4, ARF5, ARF6, ARHGEF15, ARHGEF16, ARHGEF26, ARHGEF28, ARHGEF3, ARID1A, ARID4A, ARID4B, ARL1, ARL10, ARL11, ARL13B, ARL14, ARL15,
ARL16, ARL17A, ARL17B, ARL3, ARL4A, ARL4C, ARL4D, ARL5A, ARL5B, ARL5C, ARL6, ARL8A, ARL8B, ARL9, ARPC1B, ARTN, ASAH1, ASAH2B, ASB7, ASF1A, ASF1B, ASH1L, ASIC2, ATAD2B, ATCAY,
ATG12, ATG14, ATG16L2, ATG2A, ATG4A, ATG4C, ATG4D, ATG5, ATG9A, ATM, ATP12A, ATP4A, ATP6V1B1, ATP6V1B2, ATP6V1F, ATRX, ATXN2, ATXN2L, ATXN7, ATXN7L1, AZGP1, BARD1, BAZ1A, BAZ1B, BAZ2A,
BAZ2B, BCAT2, BCKDK, BCL11A, BCL3, BECN1, BIRC6, BIVM-ERCC5, BLM, BNIP3, BPGM, BPTF, BRAF, BRCA1, BRCA2, BRCC3, BRD2, BRD3, BRD4, BRD8, BRDT, BRWD1, BRWD3, BTK, BUB1B-PAK6,
BUD13, C1RL, CABP1, CABP2, CABP4, CABP5, CABP7, CACNA1A, CALB1, CALB2, CALM1, CALM2, CALM3, CALML3, CALML4, CALML5, CALML6, CALN1, CCAR2, CCL11, CCNA1, CCNA2, CCNB1, CCNB2, CCNB3,
CCNE1, CCNE2, CCNF, CCNG1, CCNG2, CCNI, CCNI2, CCNJL, CCNO, CCNP, CCR3, CDADC1, CDC14A, CDC14B, CDC20, CDC20B, CDC23, CDC25A, CDC25B, CDC25C, CDC42, CDC42BPA, CDC42BPB, CDC42BPG, CDC45,
CDC6, CDC7, CDC73, CDIPT, CDK1, CDK11B, CDK12, CDK14, CDK15, CDK16, CDK17, CDK18, CDK2, CDK3, CDK4, CDK6, CDKN2A, CDKN2AIP, CDKN2B, CDKN2C, CDKN3, CDS1, CDS2, CEBPD, CECR2,
CENPB, CENPE, CETN1, CETN2, CETN3, CFAP44, CHCT1, CHD1, CHD1L, CHD3, CHD4, CHD5, CHD6, CHD7, CHD8, CHD9, CHEK1, CHEK2, CHP1, CHP2, CHTF18, CHUK, CIB1, CIB2, CIB3,
CIB4, CIT, CKAP5, CLINT1, CLIP4, CLK1, CLK2, CLK4, CLTC, CLTCL1, CLXN, CNOT1, COG8, COL28A1, COP1, COPS5, COPS6, CPLANE2, CPXM2, CREBBP, CSF2RB, CSK, CSNK1D, CSNK1E, CSNK2A2,
CT55, CTNNB1, CTSO, CTXN3, CUL3, DAG1, DAPK1, DCAF10, DCAF17, DCDC2, DDX3X, DDX60, DDX60L, DHX58, DIAPH1, DIAPH2, DIRAS1, DIRAS2, DIRAS3, DMAP1, DMC1, DMRTA1, DMWD, DNA2, DNAAF2,
DNAH11, DNAH5, DNAH8, DNAI4, DNAI7, DNAJC27, DNAJC6, DNM1, DNM1L, DNM2, DRC8, DSTYK, DUSP1, DUSP10, DUSP12, DUSP13B, DUSP14, DUSP15, DUSP16, DUSP18, DUSP19, DUSP2, DUSP21, DUSP22, DUSP23,
DUSP26, DUSP28, DUSP29, DUSP3, DUSP4, DUSP5, DUSP6, DUSP7, DUSP8, DUSP9, DYRK1A, DYRK1B, DYRK2, E2F1, E2F2, E2F3, E2F4, E2F5, E2F6, E2F7, E2F8, ECE1, ECE2, EDN3, EFCAB11,
EFCAB13, EFCAB3, EFCAB6, EFCAB7, EFCAB9, EFNA5, EFR3A, EFR3B, EGFR, EHMT1, EHMT2, EIF2AK1, EIF2AK4, EIF3F, EIF3H, EIF4E, EIF4E1B, EIF4E3, EME2, EML1, EML2, EML3, EML4, EML5, EML6,
EP300, EP400, EP400P1, EPC1, EPC2, EPHA1, EPHA5, EPHA6, EPHB1, EPM2A, EPO, ERAS, ERBB2, ERBB3, ERBB4, ERCC4, ERCC5, ERCC6, ERCC6L, ERCC6L2, ESPL1, ETF1, EXO1, EZH1, EZH2,
FAHD1, FANCA, FANCM, FARS2, FAT3, FBH1, FBP1, FBP2, FEN1, FGFR1, FGFR2, FGFR3, FGFR4, FIG4, FKBP10, FKBP11, FKBP14, FKBP15, FKBP1A, FKBP1B, FKBP1C, FKBP2, FKBP3, FKBP4, FKBP5,
FKBP6, FKBP7, FKBP8, FKBP9, FLT3, FMN1, FNTA, FOXD4, FOXD4L1, FOXJ2, FOXJ3, FOXK1, FOXK2, FOXM1, FOXN1, FOXO1, FPR1, FRK, FYN, FYRD1, FZR1, G2E3, GAB2, GABPA, GABRG2,
GABRR1, GAK, GART, GCN1, GEM, GEN1, GFRA3, GINS2, GIPC1, GIPC2, GLDC, GLI2, GNA15, GNAI1, GNAQ, GNAS, GNB1, GNB1L, GNG13, GNG2, GNG7, GNGT1, GOLT1A, GOLT1B, GPAM,
GPD2, GPHRA, GPHRB, GPLD1, GPN2, GPR153, GPR155, GPR87, GPRIN2, GRAP, GRAP2, GRAPL, GRB2, GREM1, GRIA3, GRM7, GRM8, GSK3B, GUCA1A, GUCA1B, GUCA1C, GUCY1A1, GUCY1A2, GYS1, GYS2,
HACE1, HARS1, HARS2, HDAC1, HDAC10, HDAC11, HDAC2, HDAC3, HDAC4, HDAC5, HDAC6, HDAC7, HDAC8, HDAC9, HECW1, HELB, HELLS, HELZ, HELZ2, HEPACAM, HIVEP3, HLTF, HMGCS2, HPCA, HPCAL1,
HPCAL4, HRAS, HS3ST5, HS3ST6, HUNK, HUWE1, IDE, IDH1, IFIH1, IFT122, IFT80, IGBP1, IGF1R, IGHMBP2, IKBKB, IKBKE, IL4, ILK, INAVA, ING1, ING2, ING3, ING4, ING5, INHBC,
INHBE, INO80, INPP4A, INPP4B, INPP5A, INPP5B, INPP5D, INPP5E, INPP5F, INPPL1, INVS, IP6K1, IP6K2, IP6K3, IRAK1, IRS1, IRS2, IRS4, ITGAL, ITGAV, ITGAX, ITGB2, ITPKB, ITPKC, ITPR2,
ITSN1, ITSN2, JAK1, JAK2, JAK3, JAZF1, JUN, JUP, KAT2A, KAT2B, KAT5, KAT6A, KAT6B, KAT7, KAT8, KBTBD7, KCNG2, KCNIP1, KCNIP2, KCNIP3, KCNIP4, KCTD8, KIF11, KIF12, KIF13A,
KIF13B, KIF14, KIF15, KIF16B, KIF17, KIF18A, KIF18B, KIF19, KIF1A, KIF1B, KIF1C, KIF20A, KIF20B, KIF21A, KIF21B, KIF22, KIF23, KIF24, KIF25, KIF26A, KIF26B, KIF27, KIF2A, KIF2B, KIF2C,
KIF3A, KIF3B, KIF3C, KIF4A, KIF4B, KIF5A, KIF5B, KIF5C, KIF6, KIF7, KIF9, KIFC1, KIFC2, KIFC3, KLB, KLF12, KLF15, KLHL1, KLHL28, KLHL8, KMT2A, KMT2B, KMT2C, KMT2D, KMT5A,
KNCN, KRAS, KRTAP1-1, KSR1, KSR2, LAMA4, LAPTM4B, LEKR1, LIG1, LIG3, LIG4, LIMK1, LIMK2, LONRF2, LOXHD1, LPIN3, LRRC7, LRRK1, LRRK2, LYN, MAF1, MAGI3, MAN2C1, MANF, MAP2K5,
MAP3K1, MAP3K10, MAP3K11, MAP3K14, MAP3K19, MAP3K2, MAP3K20, MAP3K21, MAP3K3, MAP3K7, MAP3K9, MAP4K2, MAPK1, MAPK11, MAPK12, MAPK13, MAPK14, MAPK15, MAPK3, MAPK4, MAPK6, MAPK7, MAPKAP1, MARS2, MAST1,
MC1R, MCM10, MCM2, MCM3, MCM4, MCM5, MCM6, MCM7, MCM8, MCM9, MCMDC2, MDGA1, MDGA2, MDH1B, MEAF6, MED21, MED7, MEIOB, MELK, MEN1, MESP2, MET, METAP2, METTL4, MGST3,
MIB1, MIB2, MICAL2, MLKL, MLLT1, MLLT3, MLST8, MMUT, MOCS1, MON2, MOS, MOSPD1, MOSPD3, MOV10, MOV10L1, MPHOSPH8, MPND, MRAS, MRE11, MRGBP, MSH2, MSH3, MSH4, MSH5, MSH6,
MSI1, MST1R, MTHFD1L, MTM1, MTMR1, MTMR14, MTMR2, MTMR3, MTMR4, MTMR6, MTMR7, MTMR8, MUS81, MUSK, MYCN, MYL1, MYL10, MYL11, MYL12A, MYL12B, MYL2, MYL3, MYL4, MYL5, MYL6,
MYL6B, MYL7, MYL9, MYSM1, NBN, NCALD, NCAM2, NCAPG, NCBP2, NCBP2L, NCS1, NDUFB5, NET1, NF1, NFKB1, NFKB2, NGEF, NIM1K, NMRK1, NMRK2, NPRL2, NPRL3, NPVF, NRARP, NRAS,
NRBF2, NRBP1, NRDC, NSD1, NSD2, NSD3, NSMAF, NSMCE2, NTRK1, NTRK2, NTRK3, NUCB2, NWD1, NWD2, OCM, OCM2, OCRL, OR10A7, OR6C75, OR6C76, OR8U1, ORC1, ORC2, PAFAH2, PAK4,
PAK5, PARP4, PASK, PBK, PBRM1, PCDH15, PCMTD1, PCMTD2, PCNA, PDCD6IP, PDCL2, PDGFRA, PDIK1L, PDK1, PDK2, PDK3, PDK4, PDPK1, PDS5A, PDZD9, PEX12, PGS1, PHF11, PHF21A, PHF21B,
PHF6, PHF7, PHIP, PHKG2, PHLPP2, PI3, PI4K2A, PI4K2B, PI4KA, PI4KB, PICALM, PIDD1, PIF1, PIH1D1, PIH1D2, PIK3AP1, PIK3C2A, PIK3C2B, PIK3C3, PIK3CA, PIK3CB, PIK3CD, PIK3CG, PIK3R1, PIK3R2,
PIK3R3, PIK3R4, PIK3R5, PIK3R6, PIKFYVE, PIM1, PIM2, PIM3, PIP4K2A, PIP4K2B, PIP4K2C, PIP5K1A, PIP5K1B, PIP5K1C, PIP5KL1, PKDCC, PKIG, PKLR, PKN1, PKN2, PKN3, PLCB1, PLCB2, PLCB3, PLCB4,
PLCD1, PLCD3, PLCD4, PLCE1, PLCG1, PLCG2, PLCH1, PLCH2, PLCL1, PLCL2, PLCZ1, PLD1, PLD2, PLD6, PLEKHA4, PLEKHA6, PLGRKT, PLPPR4, POLA1, POLD1, POLE, POLH, POLI, POLK, POMT2,
POPDC1, POTEB2, POTEC, POTED, POTEE, POTEF, POTEG, POTEH, POTEI, POTEJ, POTEM, PPA2, PPM1D, PPP1R12A, PPP1R12B, PPP1R12C, PPP1R15B, PPP1R16A, PPP1R16B, PPP1R27, PPP1R3D, PPP1R42, PPP2R2A, PPP2R2B, PPP2R2C,
PPP2R2D, PPP2R3A, PPP3R1, PPP3R2, PREX2, PRIM1, PRKAA1, PRKAA2, PRKACA, PRKACB, PRKACG, PRKAG1, PRKAG2, PRKAR2B, PRKCD, PRKCE, PRKCG, PRKCH, PRKCQ, PRKD1, PRKD2, PRKD3, PRKX, PRLR, PRPF3,
PRPF8, PSAP, PSMD14, PSMD2, PSMD7, PTCH1, PTEN, PTK2, PTK7, PTPDC1, PTPN23, PTPRF, PUS7, PVALB, PYGO1, RAB11A, RAB11B, RAB11FIP3, RAB11FIP4, RAB12, RAB14, RAB24, RAB25, RAB29, RAB2A,
RAB2B, RAB39A, RAB39B, RAB42, RAB4A, RAB4B, RABGAP1, RABGEF1, RABL2A, RABL2B, RAC1, RAC2, RAC3, RAD1, RAD17, RAD18, RAD21, RAD21L1, RAD50, RAD51, RAD51B, RAD51C, RAD51D, RAD52, RAD54B,
RAD54L, RAD54L2, RAF1, RAI1, RALA, RALB, RANBP17, RAP1A, RAP1B, RAP2A, RAP2B, RAP2C, RASD1, RASD2, RASGRF1, RASGRF2, RASL10A, RASL10B, RASL11A, RASL11B, RASL12, RBM7, RBSN, RCVRN, REC8,
RECQL, RECQL4, RECQL5, REM1, REM2, RERG, RERGL, REV1, REV3L, RFC2, RFC3, RFC4, RFC5, RFNG, RFX2, RFX3, RFX4, RFX5, RFX6, RFX7, RFX8, RHBDL3, RHEB, RHEBL1, RHOA,
RHOB, RHOBTB1, RHOBTB2, RHOBTB3, RHOC, RHOD, RHOF, RHOG, RHOH, RHOJ, RHOQ, RHOT1, RHOT2, RHOU, RHOV, RICTOR, RIGI, RIOK1, RIOK2, RIPK1, RIPK2, RIPK3, RIPK4, RIT1, RIT2,
RNASEL, RND1, RND2, RND3, RNF43, RNPEP, RNPEPL1, ROCK1, ROCK2, ROR1, ROR2, ROS1, RPA1, RPA2, RPA4, RPGR, RPIA, RPS13, RPS6KA2, RPS6KB1, RPS6KB2, RPS6KC1, RPTOR, RRAD, RRAGA,
RRAGB, RRAGC, RRAGD, RRAS, RRAS2, RRM1, RRM2, RRM2B, RUVBL1, RUVBL2, RXRG, S1PR1, SAA2, SACM1L, SAMD1, SAR1A, SBF1, SBF2, SCGN, SEC22C, SETBP1, SETD1A, SETD1B, SETD2, SETD7,
SETDB1, SETDB2, SETMAR, SETX, SF3B5, SFN, SGF29, SGK1, SGK2, SGK3, SH2B3, SHANK1, SHANK2, SHPRH, SIN3A, SIN3B, SKIC8, SLC25A32, SLC28A3, SLC6A6, SLF1, SLIT1, SMARCA1, SMARCA2, SMARCA4,
SMARCA5, SMARCAL1, SMPD2, SMYD1, SMYD2, SMYD3, SMYD4, SMYD5, SNCAIP, SNTA1, SNX1, SNX10, SNX11, SNX12, SNX15, SNX2, SNX22, SNX3, SNX30, SNX4, SNX7, SNX8, SNX9, SPATA21, SPCS3,
SPHK2, SPO11, SPTLC2, SPTLC3, SPTSSA, SPTSSB, SRC, SRCAP, SRPRB, SSH1, SSH2, SSH3, SSRP1, STAMBP, STAMBPL1, STARD9, STBD1, STK11, STK24, STK32A, STK32B, STK32C, STK35, STK38, STK38L,
STK40, STN1, STYX, STYXL1, STYXL2, SUPT20H, SUPT3H, SUV39H1, SUV39H2, SYK, SYNJ1, SYNJ2, TADA1, TADA2A, TADA2B, TADA3, TAF1, TAF10, TAF12, TAF1L, TAF3, TAF5, TAF5L, TAF6, TAF6L,
TAF7, TAF7L, TAF9B, TAS2R43, TBC1D15, TBC1D2B, TBCK, TBK1, TBL1X, TBL1XR1, TBL2, TBP, TBPL1, TBPL2, TBXAS1, TCF20, TELO2, TEN1-CDK3, TEP1, TERT, TESC, TESK1, TESK2, TET2, TEX29,
TGFBR2, TIMELESS, TIPIN, TMEM120B, TNKS, TNKS2, TNNC1, TNNC2, TNNI3K, TNRC6C, TNS1, TNS2, TNS3, TNS4, TOP2A, TOP2B, TOPBP1, TP53, TP53BP1, TPR, TPST1, TPTE, TPTE2, TRAPPC8, TRIB1,
TRIB2, TRIB3, TRIM23, TRIM63, TSC1, TSC2, TSEN54, TSSK1B, TSSK2, TSSK3, TSSK4, TSSK6, TTI1, TXK, TXNRD2, TYK2, TYW5, UBE2V1, UBE2V2, UBR4, UBXN7, UCK1, UCK2, UCKL1, UGT1A1,
UGT1A10, UGT1A3, UGT1A4, UGT1A5, UGT1A6, UGT1A7, UGT1A8, UGT1A9, UGT2A2, UGT2A3, UGT2B10, UGT2B11, UGT2B15, UGT2B17, UGT2B28, UGT2B4, UGT2B7, UGT3A1, UGT3A2, UGT8, ULK1, ULK2, ULK3, ULK4, UNC13C,
UNK, UPF1, UPF2, UPF3A, UPF3B, USP10, USP22, USP27X, USP3, USP30, USP32, USP44, USP49, USP51, UST, UVRAG, VAC14, VAPA, VAPB, VPS11, VPS13A, VPS13C, VPS13D, VPS16, VPS18,
VPS52, VPS53, VPS54, VPS8, VRK2, VSNL1, VTI1B, WAC, WAS, WASF1, WASL, WDFY1, WDFY2, WDFY3, WDFY4, WDHD1, WDR17, WDR18, WDR20, WDR33, WDR37, WDR38, WDR45, WDR59, WDR7,
WDR72, WDR76, WDR77, WDR81, WDSUB1, WIPF1, WIPF2, WIPF3, WRN, WWC2, XRCC1, XRCC3, XRCC6, XTBD1, XYLT2, YAP1, YEATS2, YEATS4, YES1, YWHAB, YWHAE, YWHAG, YWHAH, YWHAQ, YWHAZ,
ZFAND3, ZFAND4, ZGRF1, ZKSCAN1, ZMYND15, ZNF516, ZNF587, ZNF618, ZNF66, ZNF717, ZNFX1, ZRANB3, ZSCAN10
